Organism: Homo sapiens
Source: CellMarker 2.0
Tissue: Gastrointestinal tract
Condition: Gastric Adenocarcinoma

Marker genes (1):
- ATP4A (ATPase H+/K+ transporting subunit alpha): experiment (PMID 32532891)

Cell type: Parietal cell, Gastrointestinal tract, Gastric Adenocarcinoma
Cell Ontology: CL:0000162
Papers: Dissecting transcriptional heterogeneity in primary gastric adenocarcinoma by single cell RNA sequencing. Gut 2020 (PMID 32532891)
